# coated vesicle membrane

Organism: Mus musculus
Source: Gene Ontology annotations
Aspect: cellular component
Evidence codes: IEA electronic annotation; ISO sequence orthology; ISS sequence or structural similarity

The lipid bilayer surrounding a coated vesicle.

Genes annotated directly (1):
- Tepsin (TEPSIN, adaptor related protein complex 4 accessory protein): located in, ISS; ISO; IEA

Further genes annotated to more specific terms (128):
Atp6v0d1, Ap1b1, Srebf1, Tmed2, Otof, Ap1s1, Srebf2, Golga5, Vti1b, Btbd8, Sar1a, Tmed7, Pdcd6, Tbc1d5, Sec24b, Sec24c, Ap3b2, Ap4b1, Ap2b1, Sec13, Sgip1, Atp6v1e1, Ap1m2, Ap1g2, Ap2a2,
Adcy8, Dnajc5, Vti1a, Vma21, Atp6v1b2, Arc, Slc17a8, Atp6v0b, Kdelr3, Atp6v0a1, Hip1r, Kdelr1, Ap1m1, Gad2, Dennd1a, Ap3b1, Syn1, Sec24d, Sec16b, Ap1g1, Clta, Cltb, Sar1b, Atp6v1h, Rnasek,
Ap2m1, Eps15, Dbnl, Enthd1, Slc18a3, Kdelr2, Ap1s3, Reep6, Gad1, Atp6v1a, Sec23a, Scap, Tmed3, Copg1, Cope, Vma12, Copz2, Furin, Rab3a, Epn2, Ap2s1, Vamp2, Atp6v0e2, Sec31a, Copg2,
Atp6ap1, Copb1, Dab2, Aftph, Epn1, Oca2, Copa, Atp6ap2, Epn3, Sec31b, Cltc, Ap2a1, Cideb, Sec16a, Atp6v1f, Ston2, Rassf9, Atp6v1g2, Gosr2, Klhl12, Sec24a, Atp6v1c1, Clba1, Atp6v0c, Copb2,
Arcn1, Uso1, Sec23b, Pef1, Slc30a5, Atp6v1d, Ston1, Tyrp1, Synrg, Stx17, Necap1, Hip1, Atp6ap1l, Copz1, Syt11, Syp, Necap2, Vamp3, Sec22b, Sec23ip, Cemip, Ap1s2, Trf, Nrgn, Snap91,
Scyl1, Dipk2a, Clint1

Identifier: GO:0030662
Parent terms: is a cytoplasmic vesicle membrane; is a bounding membrane of organelle; part of coated vesicle
Child terms with annotated genes: ER to Golgi transport vesicle membrane (30); vesicle coat (63); COPI-coated vesicle membrane (19); clathrin-coated vesicle membrane (79)
